Organism: Rattus norvegicus
Source: Gene Ontology annotations
Aspect: biological process
Evidence codes: IEA electronic annotation; ISO sequence orthology

Genes annotated directly (2):
- Ppp2r3c (protein phosphatase 2, regulatory subunit B'', gamma): involved in, IEA
- Smg5 (SMG5 nonsense mediated mRNA decay factor): involved in, IEA; ISO

Further genes annotated to more specific terms (17):
Akap1, Inpp5k, Mtmr3, Chrm5, Cdk5rap3, Igbp1, Chp1, Mtmr2, Iqgap1, Mtmr1, Chp2, Mtmr9, Ppp2ca, Adora1, Drd2, Epm2a, Src

GO term: regulation of dephosphorylation
Any process that modulates the frequency, rate or extent of removal of phosphate groups from a molecule.
Identifier: GO:0035303
Parent terms: is a regulation of metabolic process
Regulates: regulates dephosphorylation
Child terms with annotated genes: regulation of phosphatase activity (3); negative regulation of dephosphorylation (6); positive regulation of dephosphorylation (5); regulation of phosphatidylinositol dephosphorylation (5)
